GOBP_TYPE_I_INTERFERON_PRODUCTION
Mus musculus, MSigDB 2026.2.Mm, GO biological process

type I interferon production

Exact source: GO:0032606

Members (150):
Acod1, Arrdc4, Atg12, Atg5, Atg9a, Banf1, Btk, Cactin, Cd14, Cgas, Chuk, Clec12a, Crebbp, Ctps1, Cul3, Ddx3x, Ddx41, Ddx56, Dhx33, Dhx35, Dhx36, Dhx58, Dhx9, Flt3, G3bp1,
Gapdh, Gapdhrt, Gapdhrt2, Garin5a, Gbp4, Gbp7, Gpatch3, Gsk3b, Havcr2, Hmgb1, Hmgb2, Hsp90aa1, Hspd1, Ifih1, Ifnar1, Igtp, Ikbke, Ilrun, Irak1, Irf1, Irf2, Irf3, Irf5, Irf7, Irf8,
Irgm1, Irgm2, Isg15, Kat8, Klhl22, Kpna2, Map3k7, Mavs, Mmp12, Morc3, Mphosph8, Myd88, Nlrc3, Nlrx1, Nmb, Nmbr, Nmi, Nploc4, Oas1a, Oas1c, Oas1d, Oas1e, Oas1f, Oas1h, Oas2,
Oas3, Pbld1, Pbld2, Peli3, Plcg2, Pola1, Polr3a, Polr3b, Polr3c, Polr3d, Polr3f, Polr3g, Pphln1, Ppm1b, Pqbp1, Ptpn11, Ptpn22, Ptprs, Pycard, Qki, Rab2b, Rbx1, Rel, Relb, Rigi,
Riok3, Rnf125, Rnf135, Rnf216, Rnf26, Rnf26rt, Setd2, Siglec1, Sirpa, Stat1, Steep1, Sting1, Syk, Tab1, Tank, Tasor2, Tbk1, Ticam1, Ticam2, Tirap, Tlr2, Tlr3, Tlr4, Tlr7, Tlr8,
Tlr9, Tomm70a, Tradd, Traf3, Traf3ip1, Traf3ip3, Traf6, Traip, Trex1, Trim15, Trim27, Trim28, Trim38, Trim56, Trim65, Tyrobp, Uap1, Ufd1, Usp22, Xaf1, Xiap, Yy1, Zbtb20, Zc3hav1, Zcchc3
